Gene list: renal vesicle progenitor cell differentiation
Species: Homo sapiens
Database: Harmonizome dataset GO Biological Process Annotations 2015
Description: The process in which relatively unspecialized cells acquire specialized structural and/or functional features that characterize the renal vesicle progenitor cells of the kidney as it progresses from its formation to the mature state. A renal vesicle progenitor cell is a cell that will give rise to terminally differentiated cells of the renal vesicle without self-renewing. (Gene Ontology, GO_0072184)
Link: http://amigo.geneontology.org/amigo/term/GO:0072184
Set type: biological process

Genes (1):
OSR1
